Organism: Mus musculus
Source: PathWhiz, Enrichment Map gene sets
Note: members projected from human orthologs

Genes (40):
Abcc8, Abcc9, Adrb1, Atp1a1, Atp1a2, Atp1a3, Atp1b1, Atp1b2, Atp1b3, Atp2a2, Cacna1c, Cacna1g, Cacna1h, Cacna2d2, Cacnb1, Chrm2, Dlg1, Hcn4, Kcna5, Kcnd3, Kcne1, Kcne2, Kcnh2, Kcnj11, Kcnj2,
Kcnj3, Kcnj4, Kcnj5, Kcnj8, Kcnk1, Kcnq1, Prkaca, Prkar1a, Ryr2, Scn5a, Slc8a1, Snta1, Sntb1, Sntb2, Tpm2

Pathway: Felodipine Action Pathway
Identifier: PW000392
